Set: GOBP_LEUKOCYTE_ADHESION_TO_VASCULAR_ENDOTHELIAL_CELL
Species: Mus musculus
Database: MSigDB 2026.2.Mm, GO biological process
Description: leukocyte adhesion to vascular endothelial cell
Exact source: GO:0061756

Members (57):
- Add2 (adducin 2)
- Alox5 (arachidonate 5-lipoxygenase)
- Capn1 (calpain 1)
- Ccl21a (C-C motif chemokine ligand 21 (serine))
- Ccl21b (C-C motif chemokine ligand 21B (leucine))
- Ccl25 (C-C motif chemokine ligand 25)
- Ccl28 (C-C motif chemokine ligand 28)
- Ccr2 (C-C motif chemokine receptor 2)
- Chst2 (carbohydrate sulfotransferase 2)
- Chst4 (carbohydrate sulfotransferase 4)
- Cx3cr1 (C-X3-C motif chemokine receptor 1)
- Cxcl12 (C-X-C motif chemokine ligand 12)
- Efnb2 (ephrin B2)
- Elane (elastase, neutrophil expressed)
- Epha4 (Eph receptor A4)
- Ets1 (Ets proto-oncogene 1, transcription factor)
- Ext1 (exostosin glycosyltransferase 1)
- Fut4 (fucosyltransferase 4)
- Fut7 (fucosyltransferase 7)
- Fut9 (fucosyltransferase 9)
- Gcnt1 (glucosaminyl (N-acetyl) transferase 1, core 2)
- Golph3 (golgi phosphoprotein 3)
- Gp1ba (glycoprotein 1b, alpha polypeptide)
- Gpr35 (G protein-coupled receptor 35)
- Icam1 (intercellular adhesion molecule 1)
- Il6 (interleukin 6)
- Irak1 (interleukin-1 receptor-associated kinase 1)
- Itga4 (integrin alpha 4)
- Itgam (integrin alpha M)
- Itgb1 (integrin beta 1 (fibronectin receptor beta))
- Itgb2 (integrin beta 2)
- Itgb2l (integrin beta 2-like)
- Itgb7 (integrin beta 7)
- Jam2 (junction adhesion molecule 2)
- Klf4 (Kruppel-like transcription factor 4 (gut))
- Lep (leptin)
- Lrg1 (leucine-rich alpha-2-glycoprotein 1)
- Madcam1 (mucosal vascular addressin cell adhesion molecule 1)
- Mdk (midkine)
- Nfat5 (nuclear factor of activated T cells 5)
- Pawr (pro-apoptotic WT1 regulator)
- Podxl2 (podocalyxin-like 2)
- Ptafr (platelet-activating factor receptor)
- Rela (Rela proto-oncogene, NFKB subunit)
- Rhoa (ras homolog family member A)
- Rock1 (Rho-associated coiled-coil containing protein kinase 1)
- Sele (selectin, endothelial cell)
- Sell (selectin, lymphocyte)
- Selp (selectin, platelet)
- Selplg (selectin, platelet (p-selectin) ligand)
- Slc39a8 (solute carrier family 39 (metal ion transporter), member 8)
- Spn (sialophorin)
- St3gal4 (ST3 beta-galactoside alpha-2,3-sialyltransferase 4)
- Tnf (tumor necrosis factor)
- Traf6 (TNF receptor-associated factor 6)
- Vcam1 (vascular cell adhesion molecule 1)
- Zdhhc21 (zinc finger, DHHC domain containing 21)
